positive regulation of cell differentiation
Homo sapiens, Harmonizome dataset GO Biological Process Annotations 2025

Any process that activates or increases the frequency, rate or extent of cell differentiation. (Gene Ontology, GO_0045597)

Link: http://amigo.geneontology.org/amigo/term/GO:0045597
Set type: biological process
Association: gene-biological process associations from curated gene annotations
Measurement: association by literature curation

Genes (298):
AGTR1, MTCH2, ZFHX3, ALX1, RPS6KA3, SMAD5, HSP90AB1, MAPK11, HOXA5, CTNNB1, NEUROD4, TGFBR1, WNT3, DNAI3, RAP1A, TACSTD2, PF4, GDF6, GATA5, SERPINB3, AXIN2, SOX6, CCN3, PTN, CSRP3,
CARM1, GSK3B, INS, LRP3, SOX11, PLA2G2A, ZBTB16, DMD, BMPR1A, IMPACT, AGXT, BRD7, ZC4H2, PLCB1, MYOG, CSF3, ZFP36L1, HOXA11, MEF2C, CHEK2, REST, GJA1, TIAM1, NELL1, FGF8,
NEUROG1, TRPM4, ADRA2C, IL6, ARID1B, LRRC8A, ASB4, PRKD1, RIN2, IGF1, BMP7, CEBPB, LAMA1, NGF, NRCAM, BEND6, TGFB3, LRG1, MSR1, RGCC, CSF1, XBP1, ZNF268, SUCO, SMYD1,
PKDCC, MYF6, PTK2, SMARCE1, RIPOR2, BAMBI, SOS1, KDR, BMPR1B, CCN5, SIRT6, CCN4, FOXC1, PRMT3, SMARCC1, VWC2, ISL1, RAPGEF2, FBN2, PAX2, PHF10, KCTD11, IL18, APP, WNT4,
WNT7B, PPARG, ZNF703, XKR8, PLA2G3, COL1A1, IGFBP3, FGFR1, LAMB1, ATRAID, EZH2, TENT5A, ACVR2B, TGFB1I1, PA2G4, LOXL2, RARRES2, NKX2-5, PBRM1, TCF7L2, SCUBE3, MMD, ADIG, NEUROD1, PLA2G10,
WWTR1, SFRP2, TMEM64, HOXD3, FFAR4, CRB2, CEACAM1, DLX1, GDNF, ZNF385A, CCN2, ZEB1, CPNE1, SMARCD1, RPS6KA1, ASXL2, CD34, RBM4, RRAS, MYOD1, LMO3, PPARD, GDPD5, DAB2, HEYL,
ASCL1, AKT1, IL6R, HIF1AN, AKIRIN1, GCNT2, BMP2, ALOX15B, SIN3A, SOX9, CCN6, BLOC1S5, ACVRL1, SMARCB1, CAMK1, SMAD2, SERPINF2, MTOR, DDR2, CMKLR1, NR5A2, BCL9L, TWIST1, LAMA2, IL6ST,
SOX4, GDF5, RANBP3L, PPP3CA, GDF10, LAMC1, ZFP36, INSM1, SYAP1, MDK, ARHGEF2, SP7, SMARCD2, SMARCD3, GDF3, ACVR2A, BTG1, ECT2, ADAM8, BMP6, MEDAG, PDPN, TMEM100, PRKCH, RHOA,
TCF15, LEF1, LINC02762, SMARCA4, EDN3, SNAI1, KDM1A, CREB1, PCP4, SFRP1, TNF, NPNT, KITLG, ACTL6A, NEUROD2, CSF2, MYF5, PPP1R13L, MACROH2A1, NFKB1, RBM24, ADRA2B, BLOC1S6, ID2, TNXB,
TGFB1, DPF3, DHX36, SULT1E1, AAMDC, DLX2, SLC6A6, NUDT21, FES, LTF, MAPK9, ATOH1, ADIRF, IFITM1, APOB, TGFBR2, BMPR2, VHL, KAT5, ZHX3, BMAL1, OLFM1, SDCBP, ACVR1, TCF7L1,
WDFY2, PAX8, RUNX2, SRF, SOX5, LPL, TP63, DPF1, GLIPR2, GDF2, CTNNBIP1, SMARCC2, FERMT2, GPRC5B, FRZB, HOXB4, AREG, LRP5, FZD1, MMD2, NOCT, PLA2G5, MAPK14, ACTL6B, SMAD3,
MAPK12, NID1, BOC, ARID2, POTEF, ARID1A, CREBL2, TRIM32, FBXO5, ZC3H12A, SMARCA2, YAP1, IL1B, CD36, FOXN1, LMNB2, POU4F2, TMEM119, SMAD4, BMP4, GPC1, MUSTN1, TGFB2
